GO term: regulation of phagocytosis
Species: Canis lupus familiaris
Database: Gene Ontology annotations
Description: Any process that modulates the frequency, rate or extent of phagocytosis, the process in which phagocytes engulf external particulate material.
Identifier: GO:0050764
Parent terms: is a regulation of endocytosis
Regulates: regulates phagocytosis
Child terms with annotated genes: negative regulation of phagocytosis (5); positive regulation of phagocytosis (42); regulation of phagocytosis, engulfment (6); regulation of apoptotic cell clearance (4)
Aspect: biological process
Evidence codes: IEA electronic annotation

Genes annotated directly: involved in, IEA (7):
FGR, HCK, ITGAV, LETMD1, PTPRC, SPHK1, SYK

Further genes annotated to more specific terms (48):
A0A8I3S0A6, PRKACA, APOA1, HMGB1, PLSCR1, A0A8I3PDV7, IL15, FCER1G, RAB31, SYT11, F2RL1, SFTPD, AHSG, APOA2, A0A8I3S5W6, ALOX15, CAMK1D, IL2RB, FCGR2B, A0A8I3PWS3, DYSF, LMAN2, CD47, C3, STAT3,
COLEC10, PYCARD, LOC609523, FCGR1A, A0A8I3P6W8, APPL1, COLEC11, C2, FPR2, CALR, RAB27A, TREM2, APPL2, LOC485809, TGM2, MERTK, TULP1, DOCK2, MYO18A, GAS6, SIRPA, LOC119868972, IL2RG
